Transcription factor: BORCS8-MEF2B (BORCS8-MEF2B readthrough)
Species: Homo sapiens
Database: ChEA3 tissue library, cervix
Content: genes co-expressed with the factor in samples of this tissue

Co-expressed genes (300):
RNF208, UBQLN4, SAMD10, PIGT, SAMD1, SEZ6L2, CDC37, GNMT, PRKAR1B, NOL3, MEN1, RASGEF1C, ZNF768, NFKBIL1, PRR14, ELK1, GARIN5A, CLDN9, PRKCSH, PRSS21, PLP2, RPS2P5, RP11-565P22.6, SERPINF2, TSC22D4,
GDI1, FOLR1, AC006449.1, AC006449.2, LY6K, AC005943.2, C1orf226, RP11-156P1.2, IZUMO4, FARSA, HOXC10, SYDE1, TCF3, RUSF1, SCAMP3, WBP1LP2, FOXF2, ZNF358, AC004057.1, NTS, FBXL16, GAGE2E, WIZ, SF3A2, CCDC86,
ALDOA, SSTR5, SLC45A3, MSLN, PRKCG, FAM167B, FGF17, SPINDOC, FOXC1, EMD, ZNF395, DMTN, ANKRD24, SETD1A, SLC19A1, ZNF653, APEX2, SCAMP2, ANKRD34A, SERPINB6, AGPAT2, ZFPL1, RP13-104F24.3, ARID3C, EEFSEC,
BANF1P2, MCRIP2P1, HHLA1, PHETA1, PIERCE1, RELA, RP11-5A19.5, HLA-U, FHL3, ZNF784, PYCR1, MMP23B, CCN5, KLK1, BTBD2, HSD17B1P1, KIAA0319, ZNF524, RP13-128O4.3, EEF2, RAB40C, ZDHHC9, SGTA, LOXL2, ZBTB12,
ABHD17C, C10orf90, MATK, RPS2, PGLS, GIT1, FCHO1, KCND1, C13orf42, PLIN3, AL109927.1, RPL29, ALX1, RAD23A, AGPAT1, HCG4B, ARAF, FRS3, TMEM164, FXYD5, SRMS, TMEM221, GYS1, RHOT1P1, CPNE9,
NXPE2, CA9, MPG, WASH7P, CDK5R2, BCKDK, LHPP, CRTC2, RPS28P7, BMP6, SBK3, OTUD5, SYVN1, RPL23AP42, ATF5, DNAAF3, PPME1, IGLJCOR18, ATP5MF-PTCD1, RP11-599J14.2, HYI, TBC1D3C, LPAR2, RP5-1022E24.6, HYAL3,
CYBA, SLC44A3-AS1, TNNT1, DEPDC7, FAM90A25P, C1QL1, ARRDC2, TTC9B, RP11-274B21.4, ECE2, AC000095.9, WFDC10B, RNF44, GABRR2, KRTAP5-1, RP11-242D8.3, TNFRSF1A, UBL4A, PPP6R1, CSPG5, B4GALT2, IRF3, RP11-396M11.1, VEGFB, PSCA,
ZNF865, CDPF1, PAQR4, HSPBP1, PRDM12, OSBP2, MEF2B, PCBD1, PLD3, CAMSAP3, NUS1P1, MED25, RRP9, DNASE1L1, KRI1, TMEM214, FO538757.1, INTS15, RPS3, RP5-1087E8.2, HMG20B, RTL8A, ABHD14B, FA2H, MRPL28,
BABAM1, NLRX1, KIAA2013, ALG1L6P, C8orf58, DAP, POLD2, COL4A6, RRAS, SCNN1D, RP11-435F17.3, TFE3, CHERP, GAPDH, UROC1, PAGR1, R3HDM4, RP13-254B10.1, SPR, ZNF672, AC005077.14, NAA80, IL33R, ZYX, CCER2,
CACNG6, ITGA5, UBQLN4P1, FAM131C, PRDX5, IFITM10, PPDPF, EVPLL, KDELR1, SLPI, FZD10, PCGF2, DCST2, WIPI2, ZG16B, MB, SNX33, GPRC5A, FKBP8, GATA2, BAG6, RPL13AP20, FXYD4, PRDX2, CPTP,
NOC4L, MGAT4B, RP11-113K21.3, SMOX, CRIP1, PRPF19, RPL18, PEMT, EIF3G, C3, HK2P1, ELF4, PAGE2B, DNAAF5, POLR2E, ZNF579, PRRT1, ORAI1, CREB3L3, MAPKAPK3, MBD6, MRPS18A, THAP4, CDC34, PTPRR,
VSIG10L, SMYD5, CTD-2318O12.1, CTDNEP1, RARA, RP4-740C4.5, MAGEA8, YIPF2, TEAD4, EFNA3, FBRSL1, RP11-212D19.4, AC068134.10, THOP1, CLU, TMPRSS3, B4GALT7, PFKP, PPP1R11, ASIC3, UBASH3A, GORASP1, PTPN23, STX1A, ASPDH
